negative regulation of snRNA transcription by RNA polymerase II
Rattus norvegicus, Gene Ontology annotations

Any process that stops, prevents or reduces the frequency, rate or extent of snRNA transcription mediated by RNA polymerase II.

Identifier: GO:1905381
Synonyms: down regulation of snRNA transcription from Pol II promoter; down regulation of snRNA transcription from RNA polymerase II promoter; down-regulation of snRNA transcription from Pol II promoter; down-regulation of snRNA transcription from RNA polymerase II promoter; downregulation of snRNA transcription from Pol II promoter; downregulation of snRNA transcription from RNA polymerase II promoter
Parent terms: is a negative regulation of transcription by RNA polymerase II; is a regulation of snRNA transcription by RNA polymerase II
Regulates: negatively regulates snRNA transcription by RNA polymerase II
Aspect: biological process
Evidence codes: ISO sequence orthology

Genes annotated directly (1):
- Cc2d1a (coiled-coil and C2 domain containing 1A): involved in, ISO
